DNA recombinase assembly
Homo sapiens, Gene Ontology annotations

The aggregation, arrangement and bonding together of strand exchange proteins (recombinases) into higher order oligomers on single-stranded DNA.

Identifier: GO:0000730
Synonyms: Rad51 nucleoprotein filament formation
Parent terms: is a protein-DNA complex assembly; is a DNA repair complex assembly; part of double-strand break repair via synthesis-dependent strand annealing
Child terms with annotated genes: meiotic DNA recombinase assembly (3)
Aspect: biological process
Evidence codes: IBA biological aspect of ancestor; IDA direct assay; IEA electronic annotation

Genes annotated directly (7):
- SWSAP1 (SWIM-type zinc finger 7 associated protein 1): involved in, IDA PMID:30926776; IDA PMID:34253720; IDA PMID:39169038; IDA PMID:40345587
- SPIDR (scaffold protein involved in DNA repair): involved in, IDA PMID:34253720; IDA PMID:39169038
- ZSWIM7 (zinc finger SWIM-type containing 7): involved in, IDA PMID:34253720; IDA PMID:39169038; IDA PMID:40345587; IEA
- RAD52 (RAD52 DNA repair protein): involved in, IEA
- BRCA2 (BRCA2 DNA repair associated): involved in, IDA PMID:12442171; IDA PMID:15937124; IDA PMID:17515903; IDA PMID:17515904; 4 more
- RAD51 (RAD51 recombinase): involved in, IBA
- DMC1 (DNA meiotic recombinase 1): involved in, IBA

Further genes annotated to more specific terms (3):
RAD51C SFR1 SWI5
